Organism: Homo sapiens
Source: Enrichr library Rummagene kinases
Set type: gene sets mined from supplementary tables of open-access papers
Resource: https://rummagene.com/

Genes (31):
FGFR4 FH FLCN FLT1 FLT3 FLT4 FOXL2 FOXP1 FUBP1 FUS FYN GATA1 GATA2 GATA3 GATA4 GLI1 GLI3 GNA11 GNAQ GNAS GRIN2A H3-3A H3-5 HDAC9 HGF
HNF1A HRAS HSP90AA1 HSP90AA4P IDH1 IDH2

Gene set: PMC6912064-CAM4-8-7669-s002.docx-0-FGFR3 FGFR3
Study: PMC6912064
